Gene set: central element
Species: Homo sapiens
Database: Harmonizome dataset COMPARTMENTS Curated Protein Localization Evidence Scores
Description: A structural unit of the synaptonemal complex found between the lateral elements. (Gene Ontology, GO_0000801)
Set type: cellular component
Association: protein-cellular component associations by integrating evidence from manual literature curation
Measurement: association by literature curation

Genes (7):
SYCE3, SYCE1, SYCE2, TEX11, TEX12, INCENP, SYCP1
